Gene set: PMC6396547-13041 2019 436 MOESM1 ESM.docx-4-Table S5 IPA Upstream Regulator Analysis For Up And Down Regulated PD DEGs Analysed Separately
Species: Homo sapiens
Database: Enrichr library Rummagene signatures
Study: PMC6396547
Set type: gene sets mined from supplementary tables of open-access papers
Resource: https://rummagene.com/

Labelled up (35):
SP4, HSF1, CUL4B, COL18A1, CASP8, CCND1, ZNF652, TP73, KITLG, SAFB, HNRNPA2B1, CD24, NMNAT1, INHBA, SBDS, TGFBR2, SUZ12, LONP1, GATA6, NPAT, PRKAR1A, HSP90B1, DDIT3, MMP12, BRD2,
REST, ZBTB10, CBL, RBM5, AREG, TP53, MTOR, E2F1, IL15, HSP90B2P
